Disease: cataract 13 with adult i phenotype
Species: Xenopus laevis
Database: Alliance of Genome Resources disease annotations
Description: A cataract that has material basis in homozygous or compound heterozygous mutation in the GCNT2 gene on chromosome 6p24.
Identifier: DOID:0110242
Synonyms: adult i blood group phenotype; Adult i Blood Group with Congenital Cataract; ADULT i BLOOD GROUP WITH OR WITHOUT CONGENITAL CATARACT; CTRCT13; GCNT2-RELATED CONDITION
Parent terms: is a autosomal recessive disease; is a cataract
Evidence codes: IEA electronic annotation

Associated genes (2):
- gcnt2.2.L (glucosaminyl (N-acetyl) transferase 2 (I blood group), gene 2 L homeolog): implicated via orthology, IEA based on GCNT2 (Hsa)
- gcnt2.2.S (glucosaminyl (N-acetyl) transferase 2 (I blood group), gene 2 S homeolog): implicated via orthology, IEA based on GCNT2 (Hsa)
